# rRNA (pseudouridine) methyltransferase activity

Organism: Homo sapiens
Source: Gene Ontology annotations
Aspect: molecular function
Evidence codes: IBA biological aspect of ancestor; IDA direct assay; IEA electronic annotation

Catalysis of the transfer of a methyl group from S-adenosyl-L-methionine to a pseudouridine residue in an rRNA molecule.

Genes annotated directly (1):
- EMG1 (EMG1 N1-specific pseudouridine methyltransferase): enables, IDA PMID:20047967; IDA PMID:27798105; IEA; IBA

Identifier: GO:0070037
Parent terms: is a rRNA methyltransferase activity
